Disease: Increased susceptibility to fractures
Species: Homo sapiens
Database: DisGeNET, all sources
UMLS: C1390474
Class: Finding

Score 0.3 or more (1):
- NBAS (NBAS subunit of NRZ tethering complex)

Score 0.1 to 0.3 (41):
- ALPL (alkaline phosphatase, biomineralization associated)
- BRAF (B-Raf proto-oncogene, serine/threonine kinase)
- RUNX2 (RUNX family transcription factor 2)
- CHRNA1 (cholinergic receptor nicotinic alpha 1 subunit)
- CHRND (cholinergic receptor nicotinic delta subunit)
- CHRNG (cholinergic receptor nicotinic gamma subunit)
- COL1A1 (collagen type I alpha 1 chain)
- COL1A2 (collagen type I alpha 2 chain)
- CTNNB1 (catenin beta 1)
- CYP27B1 (cytochrome P450 family 27 subfamily B member 1)
- TIMM8A (translocase of inner mitochondrial membrane 8A)
- FGFR1 (fibroblast growth factor receptor 1)
- GBA1 (glucosylceramidase beta 1)
- KCNJ6 (potassium inwardly rectifying channel subfamily J member 6)
- LRP5 (LDL receptor related protein 5)
- MMP2 (matrix metallopeptidase 2)
- MMP14 (matrix metallopeptidase 14)
- MPV17 (mitochondrial inner membrane protein MPV17)
- NFIX (nuclear factor I X)
- SERPINF1 (serpin family F member 1)
- PEX6 (peroxisomal biogenesis factor 6)
- PLOD2 (procollagen-lysine,2-oxoglutarate 5-dioxygenase 2)
- PRKACA (protein kinase cAMP-activated catalytic subunit alpha)
- PRKAR1A (protein kinase cAMP-dependent type I regulatory subunit alpha)
- SLC34A1 (solute carrier family 34 member 1)
- PDE8B (phosphodiesterase 8B)
- TNFRSF11A (TNF receptor superfamily member 11a)
- NHERF1 (NHERF family PDZ scaffold protein 1)
- LPIN2 (lipin 2)
- PRDM5 (PR/SET domain 5)
- PDE11A (phosphodiesterase 11A)
- RIN2 (Ras and Rab interactor 2)
- YY1AP1 (YY1 associated protein 1)
- NGLY1 (N-glycanase 1)
- FKBP10 (FKBP prolyl isomerase 10)
- PANK2 (pantothenate kinase 2)
- CTC1 (CST telomere replication complex component 1)
- ZNF469 (zinc finger protein 469)
- CREB3L1 (cAMP responsive element binding protein 3 like 1)
- CYP2R1 (cytochrome P450 family 2 subfamily R member 1)
- ANO5 (anoctamin 5)
